# regulation of chaperone-mediated autophagy (GO:1904714)

Organism: Mus musculus
Source: miEAA, GO Annotations indirect mature

microRNAs (3):
- mmu-miR-324-3p
- mmu-miR-363-5p
- mmu-miR-9-5p
